Organism: Homo sapiens
Source: Harmonizome
Sets of proteins targeted by drugs by manual literature curation

AGI-1067: VCAM1
Ampicillin: ALB, SLC15A1, SLC15A2, SLC16A1, SLC22A5
  A penicillin in which the substituent at position 6 of the penam ring is a 2-amino-2-phenylacetamido group. (Chemical Entities of Biological Interest Ontology, CHEBI_28971)
Telaprevir: ALB, ORM1
Isoetarine: ADRB1, ADRB2
AL7182: CA2
SGS742: GABBR1, GABBR2
Lysophosphotidylserine: F2
Dantrolene: RYR1
  The hydrazone resulting from the formal condensation of 5-(4-nitrophenyl)furfural with 1-aminohydantoin. (Chemical Entities of Biological Interest Ontology, CHEBI_4317)
Octylphenoxy polyethoxyethanol: TNNC2
CX717: BDNF, GRIA1, GRIA2, GRIA3, GRIA4
1-Hexadecanosulfonic Acid: FABP4
Thiocoumarin: NOS2
Guanabenz: ADRA2A, ADRA2B, CYP1A2
Dansyllysine: IGHA2
Tiagabine: SLC6A1
1-(2-nitrophenyl)-2,2,2-trifluoroethyl]-arsenocholine: ACHE
Vemurafenib: ABCC1, ABCG2, BRAF, ORM1
N-Ethylmaleimide: CLC
  A member of the class of maleimides that is the N-ethyl derivative of maleimide. (Chemical Entities of Biological Interest Ontology, CHEBI_44485)
CRA_9076: PRSS1
Permethrin: CYP2B6, SCN1A
  A cyclopropanecarboxylate ester in which the esterifying alcohol is 3-phenoxybenzyl alcohol and the cyclopropane ring is substituted with a 2,2-dichlorovinyl group and with gem-dimethyl groups. (Chemical Entities of Biological Interest Ontology, CHEBI_34911)
Conivaptan: AVPR1A, AVPR2
2-[(2',3',4'-TRIFLUOROBIPHENYL-2-YL)OXY]ETHANOL: CTSS
Atropine: CHRM1, CHRM2, CHRM3, CHRM4, CHRM5, CYP1A2
  A racemate composed of equimolar concentrations of (S)- and (R)-atropine . It is obtained from deadly nightshade (Atropa belladonna) and other plants of the family Solanaceae. (Chemical Entities of Biological Interest Ontology, CHEBI_16684)
Mecamylamine: CHRNA2
Alcaftadine: HRH1
Dolasetron: HTR3A
3,6,9,12,15-PENTAOXAHEPTADECAN-1-OL: MCAT
B-2-Octylglucoside: RHO, TGM3
Mepyramine: HRH1, SLC22A4, SLC22A5
  An ethylenediamine derivative that is ethylenediamine in which one of the amino nitrogens is substituted by two methyl groups and the remaining amino nitrogen is substituted by a 4-methoxybenzyl and a pyridin-2-yl group. (Chemical Entities of Biological Interest Ontology, CHEBI_6762)
ISOTHIAZOLIDINONE ANALOG: PTPN1

Collection: DrugBank Drug Targets
